microRNA set: SLC43A2
Species: Homo sapiens
Database: miEAA, miRTarBase mature

microRNAs (67):
- hsa-miR-5008-5p
- hsa-miR-4287
- hsa-miR-1253
- hsa-miR-877-3p
- hsa-miR-6770-5p
- hsa-miR-4257
- hsa-miR-7151-3p
- hsa-miR-4284
- hsa-miR-493-3p
- hsa-miR-557
- hsa-miR-3124-3p
- hsa-miR-6832-3p
- hsa-miR-562
- hsa-miR-6783-3p
- hsa-miR-6778-3p
- hsa-miR-365a-5p
- hsa-miR-6852-5p
- hsa-miR-6890-3p
- hsa-miR-6749-3p
- hsa-miR-4722-3p
- hsa-miR-1247-3p
- hsa-miR-4638-5p
- hsa-miR-6742-3p
- hsa-miR-6727-3p
- hsa-miR-150-5p
- hsa-miR-4279
- hsa-miR-1228-3p
- hsa-miR-3678-3p
- hsa-miR-3182
- hsa-miR-1976
- hsa-miR-6845-3p
- hsa-miR-1281
- hsa-miR-6792-3p
- hsa-miR-1307-3p
- hsa-miR-4485-5p
- hsa-miR-6814-5p
- hsa-miR-6741-3p
- hsa-miR-6516-5p
- hsa-miR-6761-5p
- hsa-miR-1273h-3p
- hsa-miR-4438
- hsa-miR-5091
- hsa-miR-4251
- hsa-miR-1238-3p
- hsa-miR-564
- hsa-miR-211-5p
- hsa-miR-1304-3p
- hsa-miR-4691-5p
- hsa-miR-377-3p
- hsa-miR-6747-3p
- hsa-miR-1343-3p
- hsa-miR-7110-3p
- hsa-miR-204-5p
- hsa-miR-139-3p
- hsa-miR-4258
- hsa-miR-4303
- hsa-miR-3199
- hsa-miR-450b-5p
- hsa-miR-4329
- hsa-miR-4685-3p
- hsa-miR-365b-5p
- hsa-miR-8052
- hsa-miR-507
- hsa-miR-2276-3p
- hsa-miR-5697
- hsa-miR-939-3p
- hsa-miR-3680-3p
